# Actr10

Organism: Mus musculus
Source: miEAA, miRTarBase mature

microRNAs (11):
- mmu-miR-1188-5p
- mmu-miR-1264-3p
- mmu-miR-24-3p
- mmu-miR-3106-5p
- mmu-miR-369-3p
- mmu-miR-374b-5p
- mmu-miR-466b-3p
- mmu-miR-466c-3p
- mmu-miR-466l-3p
- mmu-miR-466p-3p
- mmu-miR-546
